Set: negative regulation of cell communication (GO:0010648)
Species: Danio rerio
Database: FishEnrichr library GO Biological Process 2018
Set type: genes annotated to a Gene Ontology biological process

Genes (51):
alk, chga, ddr1, ddr2a, ddr2b, ddr2l, epha2a, epha2b, epha3, epha4a, epha4b, epha4l, epha6, epha7, epha8, ephb1, ephb2a, ephb2b, ephb3, ephb4a, ephb4b, ephb6, erbb2, fgfr1a, fgfr1b,
flt1, flt3, flt4, igf1ra, igf1rb, insra, insrb, kdrl, lmtk2, LOC100329589, ltk, mertka, musk, ntrk2a, ntrk2b, ntrk3a, ntrk3b, pdgfra, ret, ror1, ror2, ros1, ryk, si:ch73-40a2, tek,
tyro3
